Organism: Xenopus laevis
Source: Alliance of Genome Resources disease annotations
Evidence codes: IEA electronic annotation

Associated genes (2):
- rest.L (RE1 silencing transcription factor L homeolog): implicated via orthology, IEA based on REST (Hsa)
- rest.S (RE1 silencing transcription factor S homeolog): implicated via orthology, IEA based on REST (Hsa)

Disease: gingival fibromatosis 5
A gingival fibromatosis that is characterized by slowly progressive fibrous enlargement of the keratinized gingival tissues and that has material basis in heterozygous mutation in the REST gene on chromosome 4q12.
Identifier: DOID:0080280
Synonyms: GGF5; GINGF5; hereditary gingival fibromatosis 5; HGF5
Parent terms: is a autosomal dominant disease; is a gingival fibromatosis
